centriole assembly
Homo sapiens, Harmonizome dataset GO Biological Process Annotations 2025

A cellular process that results in the assembly of one or more centrioles. (Gene Ontology, GO_0098534)

Link: http://amigo.geneontology.org/amigo/term/GO:0098534
Set type: biological process
Association: gene-biological process associations from curated gene annotations
Measurement: association by literature curation

Genes (7):
E2F4, CDC20B, CCDC61, CEP85, RBM14-RBM4, MCIDAS, NUP62
